Compounds and their targets, Probes & Drugs
Organism: Homo sapiens

PD216463: PTK2 (cellular pActivity 7.3)
PD216471: PTK2 (cellular pActivity 7.3)
PD216462: PTK2 (cellular pActivity 7.32)
PD216456: PTK2 (cellular pActivity 7.43)
PD216468: PTK2 (cellular pActivity 7.5)
PD216469: PTK2 (cellular pActivity 7.53)
PD216461: PTK2 (cellular pActivity 7.56)
BI-3663: PTK2 (cellular pActivity 7.58)
PD216412: PTK2 (cellular pActivity 7.58)
PD216411: PTK2 (cellular pActivity 7.61)
PD216467: PTK2 (cellular pActivity 7.62)
PD216410: PTK2 (cellular pActivity 7.65)
PD216459: PTK2 (cellular pActivity 7.7)
PD216458: PTK2 (cellular pActivity 7.74)
PD142732: PTK2 (cellular pActivity 7.76)
PD216466: PTK2 (cellular pActivity 7.77)
PD216474: PTK2 (cellular pActivity 7.77)
PD216460: PTK2 (cellular pActivity 7.83)
PD216473: PTK2 (cellular pActivity 7.87)
FC-11: PTK2 (cellular pActivity 9.48)
PD224959: PTK2 (covalent)
PD224960: PTK2 (covalent)
PD224961: PTK2 (covalent)
PD224962: PTK2 (covalent)
PD224963: PTK2 (covalent)
PD224964: PTK2 (covalent)
PD224965: PTK2 (covalent)
PD224966: PTK2 (covalent)
PD224967: PTK2 (covalent)
PD224968: PTK2 (covalent)
PD224969: PTK2 (covalent)
PD224970: PTK2 (covalent)
PD224971: PTK2 (covalent)
PD224972: PTK2 (covalent)
PD224973: PTK2 (covalent)
PD224974: PTK2 (covalent)
PD224975: PTK2 (covalent)
PD224976: PTK2 (covalent)
PD224977: PTK2 (covalent)
PD224980: PTK2 (covalent)
